# Methamphetamine

Organism: Homo sapiens
Source: Harmonizome dataset DrugBank Drug Targets
Set type: drug
Association: protein-drug associations by manual literature curation
Measurement: association by literature curation

A member of the class of amphetamines in which the amino group of (S)-amphetamine carries a methyl substituent. (Chemical Entities of Biological Interest Ontology, CHEBI_6809)

Genes (13):
- ADRA2A (adrenoceptor alpha 2A)
- ADRA2B (adrenoceptor alpha 2B)
- ADRA2C (adrenoceptor alpha 2C)
- MAOA (monoamine oxidase A)
- MAOB (monoamine oxidase B)
- SLC18A1 (solute carrier family 18 member A1)
- SLC18A2 (solute carrier family 18 member A2)
- SLC22A3 (solute carrier family 22 member 3)
- SLC22A5 (solute carrier family 22 member 5)
- SLC6A2 (solute carrier family 6 member 2)
- SLC6A3 (solute carrier family 6 member 3)
- SLC6A4 (solute carrier family 6 member 4)
- TAAR1 (trace amine associated receptor 1)

Link: http://www.drugbank.ca/drugs/DB01577
